Organism: Homo sapiens
Source: miEAA, miRPathDB GO Biological process mature

microRNAs (2):
- hsa-miR-5681a
- hsa-miR-7109-5p

microRNA set: cellular response to mycotoxin
